Organism: Arabidopsis thaliana
Source: AGRIS AtRegNet (part 2 of 3)

DAP-seq targets, PMID 27203113, continued:
AT3G05100, AT3G05130, AT3G05155, AT3G05165, AT3G05170, AT3G05470, AT3G05510, AT3G05545, AT3G05610, AT3G05685, AT3G05905, AT3G05910, AT3G05980, AT3G05990, AT3G06035, AT3G06125, AT3G06130, AT3G06145, AT3G06160, AT3G06170, AT3G06240, AT3G06310, AT3G06390, AT3G06410, AT3G06433,
AT3G06470, AT3G06590, AT3G06620, AT3G06640, AT3G06770, AT3G06778, AT3G06840, AT3G06890, AT3G07000, AT3G07010, AT3G07025, AT3G07120, AT3G07150, AT3G07200, AT3G07210, AT3G07250, AT3G07320, AT3G07340, AT3G07350, AT3G07450, AT3G07460, AT3G07565, AT3G07760, AT3G07860, AT3G07870,
AT3G07940, AT3G08680, AT3G08840, AT3G08920, AT3G08960, AT3G09000, AT3G09030, AT3G09032, AT3G09060, AT3G09085, AT3G09140, AT3G09160, AT3G09190, AT3G09310, AT3G09385, AT3G09440, AT3G09540, AT3G09550, AT3G09580, AT3G09630, AT3G09830, AT3G09870, AT3G09915, AT3G09980, AT3G10040,
AT3G10080, AT3G10120, AT3G10330, AT3G10430, AT3G10470, AT3G10510, AT3G10720, AT3G10760, AT3G10810, AT3G10950, AT3G11100, AT3G11150, AT3G11210, AT3G11405, AT3G11490, AT3G11530, AT3G11590, AT3G11591, AT3G11620, AT3G11690, AT3G11773, AT3G11960, AT3G12000, AT3G12050, AT3G12345,
AT3G12440, AT3G12470, AT3G12585, AT3G12685, AT3G12880, AT3G12900, AT3G12950, AT3G12970, AT3G13010, AT3G13040, AT3G13140, AT3G13175, AT3G13228, AT3G13310, AT3G13350, AT3G13410, AT3G13480, AT3G13500, AT3G13510, AT3G13594, AT3G13670, AT3G13672, AT3G13686, AT3G13700, AT3G13820,
AT3G13845, AT3G13882, AT3G13950, AT3G13980, AT3G14060, AT3G14067, AT3G14120, AT3G14160, AT3G14172, AT3G14200, AT3G14205, AT3G14220, AT3G14240, AT3G14260, AT3G14320, AT3G14395, AT3G14430, AT3G14431, AT3G14560, AT3G14800, AT3G14830, AT3G14890, AT3G14970, AT3G15110, AT3G15115,
AT3G15180, AT3G15200, AT3G15280, AT3G15350, AT3G15357, AT3G15470, AT3G15480, AT3G15520, AT3G15530, AT3G15640, AT3G15680, AT3G15710, AT3G15800, AT3G15810, AT3G15940, AT3G16175, AT3G16330, AT3G16350, AT3G16370, AT3G16510, AT3G16670, AT3G16680, AT3G16750, AT3G16780, AT3G16800,
AT3G16840, AT3G16850, AT3G17080, AT3G17120, AT3G17130, AT3G17140, AT3G17430, AT3G17550, AT3G17580, AT3G17675, AT3G17712, AT3G17720, AT3G17920, AT3G17950, AT3G18145, AT3G18170, AT3G18215, AT3G18230, AT3G18235, AT3G18250, AT3G18310, AT3G18360, AT3G18500, AT3G18535, AT3G18777,
AT3G18880, AT3G18930, AT3G18950, AT3G19010, AT3G19035, AT3G19080, AT3G19120, AT3G19200, AT3G19230, AT3G19274, AT3G19320, AT3G19340, AT3G19360, AT3G19370, AT3G19440, AT3G19460, AT3G19500, AT3G19520, AT3G19550, AT3G19560, AT3G19660, AT3G19680, AT3G19690, AT3G19880, AT3G19910,
AT3G19920, AT3G19970, AT3G20260, AT3G20360, AT3G20390, AT3G20541, AT3G20640, AT3G20720, AT3G20790, AT3G20820, AT3G20850, AT3G20978, AT3G21290, AT3G21295, AT3G21300, AT3G21320, AT3G21338, AT3G21460, AT3G21530, AT3G21620, AT3G21670, AT3G21680, AT3G21755, AT3G21900, AT3G21945,
AT3G21950, AT3G22070, AT3G22100, AT3G22121, AT3G22142, AT3G22160, AT3G22410, AT3G22415, AT3G22490, AT3G22620, AT3G22800, AT3G22810, AT3G22968, AT3G22970, AT3G23020, AT3G23040, AT3G23160, AT3G23170, AT3G23175, AT3G23245, AT3G23360, AT3G23420, AT3G23450, AT3G23540, AT3G23620,
AT3G23740, AT3G23770, AT3G23860, AT3G23970, AT3G24080, AT3G24190, AT3G24480, AT3G24490, AT3G24510, AT3G24518, AT3G24530, AT3G24710, AT3G24730, AT3G24840, AT3G25030, AT3G25060, AT3G25130, AT3G25210, AT3G25260, AT3G25577, AT3G25600, AT3G25700, AT3G25716, AT3G25720, AT3G25725,
AT3G25790, AT3G25805, AT3G25850, AT3G25870, AT3G25950, AT3G25960, AT3G26080, AT3G26130, AT3G26470, AT3G26490, AT3G26510, AT3G26530, AT3G26580, AT3G26590, AT3G26612, AT3G26700, AT3G26770, AT3G26782, AT3G26935, AT3G26950, AT3G27025, AT3G27130, AT3G27210, AT3G27250, AT3G27400,
AT3G27410, AT3G27770, AT3G27800, AT3G27809, AT3G27965, AT3G28160, AT3G28216, AT3G28223, AT3G28310, AT3G28321, AT3G28330, AT3G28350, AT3G28430, AT3G28480, AT3G28590, AT3G28780, AT3G28820, AT3G28830, AT3G28915, AT3G28980, AT3G29075, AT3G29156, AT3G29240, AT3G29330, AT3G29515,
AT3G29570, AT3G29630, AT3G29680, AT3G29773, AT3G29776, AT3G29800, AT3G30250, AT3G30460, AT3G30737, AT3G30800, AT3G30820, AT3G30834, AT3G31051, AT3G31425, AT3G31935, AT3G31940, AT3G32040, AT3G32043, AT3G32385, AT3G32896, AT3G32914, AT3G33055, AT3G33058, AT3G33175, AT3G33530,
AT3G33575, AT3G36659, AT3G41761, AT3G41979, AT3G42057, AT3G42148, AT3G42150, AT3G42174, AT3G42180, AT3G42230, AT3G42380, AT3G42431, AT3G42800, AT3G42950, AT3G43146, AT3G43180, AT3G43220, AT3G43270, AT3G43302, AT3G43420, AT3G43442, AT3G43520, AT3G43540, AT3G43580, AT3G43583,
AT3G43825, AT3G43826, AT3G43970, AT3G43980, AT3G44080, AT3G44140, AT3G44190, AT3G44280, AT3G44410, AT3G44430, AT3G44450, AT3G44610, AT3G44710, AT3G44798, AT3G44840, AT3G44950, AT3G44955, AT3G44970, AT3G45250, AT3G45256, AT3G45390, AT3G45400, AT3G45443, AT3G45690, AT3G45770,
AT3G45840, AT3G45851, AT3G45910, AT3G46220, AT3G46360, AT3G46385, AT3G46420, AT3G46570, AT3G46760, AT3G46850, AT3G46990, AT3G47200, AT3G47210, AT3G47250, AT3G47370, AT3G47400, AT3G47540, AT3G47580, AT3G47610, AT3G47800, AT3G47830, AT3G47980, AT3G48030, AT3G48120, AT3G48208,
AT3G48240, AT3G48440, AT3G48460, AT3G48510, AT3G48600, AT3G48860, AT3G48950, AT3G49140, AT3G49210, AT3G49220, AT3G49230, AT3G49270, AT3G49300, AT3G49410, AT3G49440, AT3G49645, AT3G49820, AT3G49900, AT3G49925, AT3G49970, AT3G50210, AT3G50230, AT3G50270, AT3G50340, AT3G50350,
AT3G50376, AT3G50380, AT3G50430, AT3G50550, AT3G50620, AT3G50650, AT3G50665, AT3G50682, AT3G50685, AT3G50790, AT3G50860, AT3G51180, AT3G51190, AT3G51220, AT3G51360, AT3G51370, AT3G51450, AT3G51500, AT3G51560, AT3G51632, AT3G51660, AT3G51750, AT3G51915, AT3G51930, AT3G51950,
AT3G52030, AT3G52055, AT3G52240, AT3G52320, AT3G52470, AT3G52490, AT3G52500, AT3G52580, AT3G52605, AT3G52630, AT3G52710, AT3G52740, AT3G52800, AT3G52955, AT3G53040, AT3G53065, AT3G53075, AT3G53140, AT3G53190, AT3G53490, AT3G53550, AT3G53560, AT3G53600, AT3G53810, AT3G53820,
AT3G53890, AT3G53930, AT3G53950, AT3G53965, AT3G53980, AT3G53990, AT3G54200, AT3G54290, AT3G54390, AT3G54450, AT3G54500, AT3G54510, AT3G54800, AT3G54802, AT3G54910, AT3G54940, AT3G55020, AT3G55140, AT3G55290, AT3G55350, AT3G55420, AT3G55430, AT3G55470, AT3G55485, AT3G55550,
AT3G55573, AT3G55680, AT3G55690, AT3G55700, AT3G55720, AT3G55735, AT3G55760, AT3G55780, AT3G55840, AT3G55940, AT3G55960, AT3G56050, AT3G56140, AT3G56260, AT3G56370, AT3G56390, AT3G56460, AT3G56740, AT3G56770, AT3G57340, AT3G57400, AT3G57420, AT3G57470, AT3G57490, AT3G57500,
AT3G57540, AT3G57580, AT3G57630, AT3G57640, AT3G57750, AT3G57780, AT3G57830, AT3G57890, AT3G57910, AT3G58180, AT3G58280, AT3G58330, AT3G58347, AT3G58400, AT3G58420, AT3G58440, AT3G58630, AT3G58700, AT3G58720, AT3G58795, AT3G58820, AT3G59052, AT3G59130, AT3G59570, AT3G59580,
AT3G59660, AT3G59710, AT3G59830, AT3G59880, AT3G59940, AT3G60060, AT3G60110, AT3G60200, AT3G60238, AT3G60245, AT3G60270, AT3G60300, AT3G60328, AT3G60380, AT3G60410, AT3G60420, AT3G60450, AT3G60520, AT3G60670, AT3G60680, AT3G60710, AT3G60730, AT3G60897, AT3G60920, AT3G60960,
AT3G60965, AT3G60966, AT3G61020, AT3G61200, AT3G61260, AT3G61300, AT3G61420, AT3G61490, AT3G61540, AT3G61550, AT3G61560, AT3G61690, AT3G61721, AT3G61750, AT3G61826, AT3G61829, AT3G61870, AT3G61950, AT3G61960, AT3G61980, AT3G62200, AT3G62260, AT3G62560, AT3G62570, AT3G62620,
AT3G62810, AT3G62820, AT3G62960, AT3G63020, AT3G63095, AT3G63340, AT3G63460, AT3G63540, AT4G00030, AT4G00236, AT4G00300, AT4G00390, AT4G00467, AT4G00530, AT4G00590, AT4G00755, AT4G00872, AT4G00890, AT4G01090, AT4G01130, AT4G01140, AT4G01200, AT4G01240, AT4G01270, AT4G01280,
AT4G01400, AT4G01490, AT4G01505, AT4G01516, AT4G01530, AT4G01575, AT4G01700, AT4G01703, AT4G01985, AT4G02010, AT4G02040, AT4G02090, AT4G02100, AT4G02325, AT4G02360, AT4G02410, AT4G02420, AT4G02425, AT4G02540, AT4G02660, AT4G02940, AT4G03115, AT4G03260, AT4G03460, AT4G03480,
AT4G03565, AT4G03600, AT4G03816, AT4G03823, AT4G03824, AT4G03876, AT4G03890, AT4G03965, AT4G04120, AT4G04392, AT4G04480, AT4G04635, AT4G04940, AT4G04990, AT4G05030, AT4G05070, AT4G05150, AT4G05497, AT4G05523, AT4G05556, AT4G05586, AT4G06534, AT4G06542, AT4G06547, AT4G06550,
AT4G06650, AT4G06700, AT4G06744, AT4G07520, AT4G07803, AT4G07920, AT4G07931, AT4G07950, AT4G07965, AT4G08091, AT4G08093, AT4G08145, AT4G08151, AT4G08210, AT4G08280, AT4G08330, AT4G08455, AT4G08540, AT4G08610, AT4G08710, AT4G08800, AT4G08867, AT4G08949, AT4G09340, AT4G09420,
AT4G09470, AT4G09520, AT4G09560, AT4G09587, AT4G09630, AT4G09690, AT4G09890, AT4G10030, AT4G10130, AT4G10270, AT4G10370, AT4G10390, AT4G10520, AT4G10530, AT4G10600, AT4G10650, AT4G10690, AT4G10695, AT4G10750, AT4G10940, AT4G11040, AT4G11180, AT4G11190, AT4G11210, AT4G11290,
AT4G11300, AT4G11310, AT4G11550, AT4G11730, AT4G11745, AT4G11810, AT4G11845, AT4G11870, AT4G11876, AT4G11950, AT4G12005, AT4G12050, AT4G12065, AT4G12290, AT4G12410, AT4G12680, AT4G12710, AT4G12750, AT4G12790, AT4G13070, AT4G13100, AT4G13120, AT4G13220, AT4G13270, AT4G13370,
AT4G13400, AT4G13490, AT4G13590, AT4G13760, AT4G13840, AT4G13970, AT4G13990, AT4G14000, AT4G14100, AT4G14135, AT4G14200, AT4G14240, AT4G14280, AT4G14300, AT4G14360, AT4G14380, AT4G14500, AT4G14530, AT4G14615, AT4G14620, AT4G14622, AT4G14740, AT4G14819, AT4G15120, AT4G15475,
AT4G15520, AT4G15545, AT4G15620, AT4G15650, AT4G15700, AT4G15740, AT4G15765, AT4G15770, AT4G15940, AT4G15980, AT4G16024, AT4G16040, AT4G16060, AT4G16100, AT4G16105, AT4G16146, AT4G16190, AT4G16450, AT4G16460, AT4G16490, AT4G16500, AT4G16550, AT4G16563, AT4G16630, AT4G16670,
AT4G16680, AT4G16750, AT4G16770, AT4G16830, AT4G16980, AT4G17100, AT4G17140, AT4G17260, AT4G17440, AT4G17453, AT4G17470, AT4G17560, AT4G17760, AT4G17800, AT4G17840, AT4G17975, AT4G17990, AT4G18030, AT4G18250, AT4G18300, AT4G18330, AT4G18380, AT4G18520, AT4G18530, AT4G18540,
AT4G18570, AT4G18660, AT4G18670, AT4G18680, AT4G18840, AT4G18900, AT4G18930, AT4G18975, AT4G19140, AT4G19220, AT4G19270, AT4G19380, AT4G19390, AT4G19430, AT4G19530, AT4G19610, AT4G19750, AT4G19760, AT4G19820, AT4G19830, AT4G19950, AT4G19970, AT4G19980, AT4G20006, AT4G20230,
AT4G20310, AT4G20320, AT4G20325, AT4G20820, AT4G20840, AT4G20880, AT4G21192, AT4G21300, AT4G21323, AT4G21437, AT4G21570, AT4G21740, AT4G21890, AT4G21902, AT4G21903, AT4G21920, AT4G21950, AT4G22090, AT4G22110, AT4G22160, AT4G22170, AT4G22290, AT4G22505, AT4G22592, AT4G22610,
AT4G22620, AT4G22640, AT4G22770, AT4G22800, AT4G22810, AT4G22870, AT4G23030, AT4G23080, AT4G23090, AT4G23215, AT4G23271, AT4G23340, AT4G23432, AT4G23470, AT4G23493, AT4G23520, AT4G23530, AT4G23740, AT4G23760, AT4G23915, AT4G24110, AT4G24160, AT4G24170, AT4G24310, AT4G24600,
AT4G24610, AT4G24760, AT4G24780, AT4G24805, AT4G24970, AT4G25020, AT4G25170, AT4G25210, AT4G25300, AT4G25320, AT4G25433, AT4G25585, AT4G25620, AT4G25660, AT4G25707, AT4G25710, AT4G25730, AT4G25835, AT4G25845, AT4G25920, AT4G25930, AT4G26055, AT4G26130, AT4G26460, AT4G26480,
AT4G26540, AT4G26830, AT4G26870, AT4G26990, AT4G27050, AT4G27220, AT4G27240, AT4G27435, AT4G27510, AT4G27560, AT4G27585, AT4G27590, AT4G27700, AT4G27720, AT4G27840, AT4G27875, AT4G28070, AT4G28080, AT4G28100, AT4G28200, AT4G28330, AT4G28340, AT4G28350, AT4G28380, AT4G28405,
AT4G28460, AT4G28550, AT4G28650, AT4G28800, AT4G28930, AT4G29000, AT4G29020, AT4G29030, AT4G29090, AT4G29120, AT4G29240, AT4G29310, AT4G29580, AT4G29590, AT4G29630, AT4G29690, AT4G29780, AT4G29790, AT4G29905, AT4G30000, AT4G30250, AT4G30310, AT4G30370, AT4G30540, AT4G30650,
AT4G30780, AT4G30825, AT4G30830, AT4G30970, AT4G30993, AT4G31020, AT4G31115, AT4G31180, AT4G31250, AT4G31320, AT4G31760, AT4G31875, AT4G31880, AT4G31890, AT4G31985, AT4G32030, AT4G32090, AT4G32100, AT4G32190, AT4G32272, AT4G32330, AT4G32340, AT4G32378, AT4G32480, AT4G32530,
AT4G32640, AT4G32780, AT4G32790, AT4G32860, AT4G33060, AT4G33070, AT4G33110, AT4G33150, AT4G33310, AT4G33480, AT4G33550, AT4G33660, AT4G33730, AT4G33870, AT4G33905, AT4G33940, AT4G33970, AT4G33980, AT4G34090, AT4G34103, AT4G34170, AT4G34180, AT4G34360, AT4G34450, AT4G34480,
AT4G34500, AT4G34560, AT4G34588, AT4G34670, AT4G34750, AT4G34760, AT4G34910, AT4G34960, AT4G34975, AT4G35025, AT4G35070, AT4G35080, AT4G35240, AT4G35320, AT4G35510, AT4G35540, AT4G35610, AT4G35820, AT4G35880, AT4G35985, AT4G36010, AT4G36032, AT4G36370, AT4G36510, AT4G36530,
AT4G36580, AT4G36610, AT4G36660, AT4G36700, AT4G36850, AT4G36925, AT4G36970, AT4G37130, AT4G37250, AT4G37295, AT4G37380, AT4G37420, AT4G37483, AT4G37520, AT4G37660, AT4G37690, AT4G37895, AT4G37920, AT4G38040, AT4G38090, AT4G38140, AT4G38260, AT4G38401, AT4G38405, AT4G38552,
AT4G38640, AT4G38660, AT4G38690, AT4G38760, AT4G38810, AT4G38825, AT4G38900, AT4G38932, AT4G39040, AT4G39050, AT4G39060, AT4G39170, AT4G39345, AT4G39360, AT4G39520, AT4G39550, AT4G39570, AT4G39760, AT4G39838, AT4G39955, AT4G40000, AT4G40045, AT4G40070, AT5G01020, AT5G01110,
AT5G01160, AT5G01170, AT5G01215, AT5G01230, AT5G01280, AT5G01300, AT5G01420, AT5G01460, AT5G01590, AT5G01595, AT5G01610, AT5G01670, AT5G01720, AT5G01732, AT5G01780, AT5G01790, AT5G01849, AT5G01880, AT5G01881, AT5G01890, AT5G01910, AT5G01980, AT5G02021, AT5G02140, AT5G02280,
AT5G02430, AT5G02450, AT5G02460, AT5G02540, AT5G02640, AT5G02710, AT5G02850, AT5G02890, AT5G02930, AT5G02970, AT5G02980, AT5G03030, AT5G03100, AT5G03130, AT5G03140, AT5G03380, AT5G03390, AT5G03430, AT5G03640, AT5G03660, AT5G03705, AT5G03795, AT5G03830, AT5G03858, AT5G03900,
AT5G04160, AT5G04170, AT5G04235, AT5G04267, AT5G04310, AT5G04550, AT5G04680, AT5G04690, AT5G04710, AT5G04810, AT5G04970, AT5G05090, AT5G05140, AT5G05230, AT5G05300, AT5G05330, AT5G05550, AT5G05750, AT5G05790, AT5G05820, AT5G05965, AT5G06050, AT5G06165, AT5G06260, AT5G06440,
AT5G06560, AT5G06700, AT5G06790, AT5G06980, AT5G07020, AT5G07030, AT5G07140, AT5G07315, AT5G07420, AT5G07570, AT5G07710, AT5G07870, AT5G07950, AT5G07960, AT5G07970, AT5G07980, AT5G08060, AT5G08090, AT5G08200, AT5G08230, AT5G08240, AT5G08360, AT5G08450, AT5G08540, AT5G08580,
AT5G09210, AT5G09310, AT5G09430, AT5G09540, AT5G09620, AT5G09711, AT5G09760, AT5G09800, AT5G09850, AT5G09960, AT5G09975, AT5G09976, AT5G10040, AT5G10070, AT5G10110, AT5G10120, AT5G10130, AT5G10190, AT5G10340, AT5G10410, AT5G10420, AT5G10630, AT5G10700, AT5G10750, AT5G10760,
AT5G10830, AT5G10900, AT5G10920, AT5G10946, AT5G10990, AT5G11070, AT5G11225, AT5G11230, AT5G11325, AT5G11350, AT5G11416, AT5G11550, AT5G11570, AT5G11650, AT5G11700, AT5G11720, AT5G11840, AT5G11850, AT5G11900, AT5G11940, AT5G11970, AT5G12270, AT5G12323, AT5G12900, AT5G12920,
AT5G12930, AT5G12940, AT5G12950, AT5G13030, AT5G13140, AT5G13200, AT5G13210, AT5G13240, AT5G13260, AT5G13340, AT5G13360, AT5G13470, AT5G13520, AT5G13548, AT5G13560, AT5G13590, AT5G13770, AT5G13810, AT5G13825, AT5G13830, AT5G13970, AT5G14011, AT5G14050, AT5G14080, AT5G14110,
AT5G14130, AT5G14210, AT5G14230, AT5G14360, AT5G14370, AT5G14495, AT5G14540, AT5G14580, AT5G14680, AT5G14690, AT5G14840, AT5G14920, AT5G14940, AT5G14990, AT5G15000, AT5G15110, AT5G15140, AT5G15220, AT5G15500, AT5G15581, AT5G15620, AT5G15700, AT5G15750, AT5G15820, AT5G15870,
AT5G15880, AT5G16040, AT5G16100, AT5G16160, AT5G16210, AT5G16235, AT5G16280, AT5G16300, AT5G16350, AT5G16410, AT5G16450, AT5G16550, AT5G16740, AT5G16920, AT5G16960, AT5G17100, AT5G17110, AT5G17210, AT5G17250, AT5G17340, AT5G17350, AT5G17460, AT5G17540, AT5G17570, AT5G17600,
AT5G17760, AT5G17910, AT5G17930, AT5G18130, AT5G18200, AT5G18220, AT5G18350, AT5G18360, AT5G18430, AT5G18460, AT5G18500, AT5G18540, AT5G18550, AT5G18710, AT5G18970, AT5G18990, AT5G19025, AT5G19030, AT5G19060, AT5G19100, AT5G19110, AT5G19172, AT5G19221, AT5G19250, AT5G19290,
AT5G19315, AT5G19370, AT5G19480, AT5G19500, AT5G19570, AT5G19630, AT5G19640, AT5G19670, AT5G19700, AT5G19730, AT5G19740, AT5G19840, AT5G19850, AT5G19960, AT5G20160, AT5G20550, AT5G20560, AT5G20810, AT5G20820, AT5G20860, AT5G20870, AT5G20880, AT5G20970, AT5G21020, AT5G21070,
AT5G21080, AT5G21100, AT5G21110, AT5G21280, AT5G21910, AT5G21940, AT5G22070, AT5G22080, AT5G22100, AT5G22150, AT5G22310, AT5G22390, AT5G22430, AT5G22550, AT5G22810, AT5G22875, AT5G22930, AT5G23250, AT5G23280, AT5G23350, AT5G23360, AT5G23700, AT5G23850, AT5G23920, AT5G23930,
AT5G23950, AT5G24000, AT5G24155, AT5G24170, AT5G24200, AT5G24316, AT5G24320, AT5G24340, AT5G24430, AT5G24500, AT5G24580, AT5G24760, AT5G24820, AT5G25080, AT5G25100, AT5G25210, AT5G25280, AT5G25305, AT5G25320, AT5G25360, AT5G25800, AT5G25930, AT5G25990, AT5G26150, AT5G26250,
AT5G26680, AT5G26730, AT5G26740, AT5G26790, AT5G26912, AT5G26960, AT5G27037, AT5G27095, AT5G27247, AT5G27345, AT5G27370, AT5G27770, AT5G27810, AT5G27900, AT5G27920, AT5G27930, AT5G27980, AT5G27990, AT5G28170, AT5G28237, AT5G28280, AT5G28300, AT5G28469, AT5G28515, AT5G28550,
AT5G28622, AT5G28700, AT5G28740, AT5G28785, AT5G28935, AT5G29560, AT5G29577, AT5G31804, AT5G32450, AT5G32520, AT5G33330, AT5G33382, AT5G33533, AT5G34780, AT5G34790, AT5G34871, AT5G34930, AT5G35116, AT5G35230, AT5G35430, AT5G35510, AT5G35605, AT5G35660, AT5G35732, AT5G35760,
AT5G35777, AT5G35860, AT5G35870, AT5G35935, AT5G35970, AT5G36100, AT5G36190, AT5G36210, AT5G36900, AT5G36937, AT5G37145, AT5G37160, AT5G37170, AT5G37381, AT5G37476, AT5G37540, AT5G37550, AT5G37620, AT5G37790, AT5G37980, AT5G38300, AT5G38310, AT5G38314, AT5G38540, AT5G38550,
AT5G38600, AT5G38710, AT5G38720, AT5G38750, AT5G38790, AT5G38975, AT5G38990, AT5G39000, AT5G39020, AT5G39090, AT5G39230, AT5G39390, AT5G39410, AT5G39533, AT5G39730, AT5G39785, AT5G39970, AT5G40150, AT5G40316, AT5G40450, AT5G40460, AT5G40720, AT5G40790, AT5G40800, AT5G40830,
AT5G41130, AT5G41140, AT5G41180, AT5G41190, AT5G41270, AT5G41280, AT5G41320, AT5G41330, AT5G41401, AT5G41450, AT5G41460, AT5G41470, AT5G41494, AT5G41580, AT5G41620, AT5G41670, AT5G41710, AT5G41760, AT5G41810, AT5G41850, AT5G41870, AT5G41900, AT5G41940, AT5G42050, AT5G42060,
AT5G42200, AT5G42405, AT5G42440, AT5G42570, AT5G42720, AT5G42825, AT5G42840, AT5G42850, AT5G42860, AT5G43020, AT5G43030, AT5G43150, AT5G43175, AT5G43211, AT5G43400, AT5G43410, AT5G43530, AT5G43660, AT5G43680, AT5G43870, AT5G44040, AT5G44060, AT5G44080, AT5G44090, AT5G44220,
AT5G44320, AT5G44400, AT5G44410, AT5G44417, AT5G44440, AT5G44540, AT5G44562, AT5G44570, AT5G44575, AT5G44630, AT5G44660, AT5G44710, AT5G44980, AT5G45120, AT5G45220, AT5G45275, AT5G45630, AT5G45640, AT5G45650, AT5G45670, AT5G45700, AT5G45715, AT5G45730, AT5G45880, AT5G45920,
AT5G46040, AT5G46195, AT5G46260, AT5G46270, AT5G46550, AT5G46890, AT5G46900, AT5G47020, AT5G47050, AT5G47229, AT5G47290, AT5G47360, AT5G47420, AT5G47460, AT5G47550, AT5G47570, AT5G47600, AT5G47660, AT5G47940, AT5G48020, AT5G48560, AT5G48655, AT5G48750, AT5G48770, AT5G48780,
AT5G48970, AT5G49110, AT5G49138, AT5G49170, AT5G49180, AT5G49220, AT5G49280, AT5G49320, AT5G49350, AT5G49370, AT5G49435, AT5G49448, AT5G49525, AT5G49530, AT5G49580, AT5G49665, AT5G49790, AT5G49840, AT5G49920, AT5G49945, AT5G50040, AT5G50130, AT5G50150, AT5G50170, AT5G50220

Transcription factor: AT5G52020
